Organism: Caenorhabditis elegans
Source: Alliance of Genome Resources curated wild-type expression

Genes expressed here (4):
- egl-18 (Putative transcription factor egl-18): (Nematoda Life Stage, in situ reporter) PMID:11532911
- elt-6 (Transcription factor elt-6): (Nematoda Life Stage, in situ reporter) PMID:11532911
- hlh-14 (Helix-loop-helix protein 14): (Nematoda Life Stage, in situ reporter) PMID:14627726
- ten-1 (EGF-like domain-containing protein;Teneurin-1;Tox-GHH domain-containing protein): (Nematoda Life Stage, in situ reporter) PMID:15936327

Structure: ABprapppap
embryonic cell
Identifier: WBbt:0006144
Parent terms: is a embryonic cell
